Disease: immunodeficiency 22
Species: Xenopus laevis
Database: Alliance of Genome Resources disease annotations
Description: A severe combined immunodeficiency characterized by severe combined immunodeficiency, selective CD4 lymphopenia, and lack of CD28 expression on CD8+ T cells that has material basis in homozygous or compound heterozygous mutation in the LCK gene on chromosome 1p35.2.
Identifier: DOID:0111937
Synonyms: IMD22; SCID due to LCK deficiency; SCID due to lymphocyte-specific protein tyrosine kinase deficiency; severe combined immunodeficiency due to LCK deficiency; severe combined immunodeficiency due to lymphocyte-specific protein tyrosine kinase deficiency
Parent terms: is a autosomal recessive disease; is a severe combined immunodeficiency
Evidence codes: IEA electronic annotation

Associated genes (2):
- lck.L (LCK proto-oncogene, Src family tyrosine kinase L homeolog): implicated via orthology, IEA based on LCK (Hsa)
- lck.S (LCK proto-oncogene, Src family tyrosine kinase S homeolog): implicated via orthology, IEA based on LCK (Hsa)
